Organism: Aspergillus nidulans FGSC A4
Source: Gene Ontology annotations
Aspect: biological process
Evidence codes: IMP mutant phenotype; IPI physical interaction

Genes annotated directly (19):
- ANIA_00387 (deoxyribodipyrimidine photo-lyase PHR1): acts upstream of or within, IMP PMID:18495868
- ANIA_01848 (protein nosA): acts upstream of or within, IMP PMID:16780567
- ANIA_02269 (protein steC): acts upstream of or within, IMP PMID:12622813
- ANIA_02330 (protein lsdA): acts upstream of or within, IMP PMID:11453253
- ANIA_03634 (anthranilate phosphoribosyltransferase): acts upstream of or within, IMP PMID:10460886
- ANIA_05457 (protein noxA): acts upstream of or within, IMP PMID:14622412
- choC: acts upstream of or within, IMP PMID:20379720
- cpcB (guanine nucleotide-binding protein subunit beta): acts upstream of or within, IMP PMID:10931303
- csnA: acts upstream of or within, IMP PMID:17470786
- csnB: acts upstream of or within, IMP PMID:17470786
- csnC: acts upstream of or within, IPI with AspGD:ASPL0000041877, AspGD:ASPL0000047008, AspGD:ASPL0000047276, AspGD:ASPL0000076227 PMID:17470786
- csnE (protein csnE): acts upstream of or within, IMP PMID:12864854; IMP PMID:17470786
- csnF: acts upstream of or within, IPI with AspGD:ASPL0000041877, AspGD:ASPL0000047008, AspGD:ASPL0000047276, AspGD:ASPL0000076227 PMID:17470786
- csnG: acts upstream of or within, IPI with AspGD:ASPL0000041877, AspGD:ASPL0000047008, AspGD:ASPL0000047276, AspGD:ASPL0000076227 PMID:17470786
- dop1: acts upstream of or within, IMP PMID:10931277
- flbD (protein flbD): acts upstream of or within, IMP PMID:22798393
- rcoA (protein rcoA): acts upstream of or within, IMP PMID:12657047; IMP PMID:16980390
- trpB (tryptophan synthase TRP5): acts upstream of or within, IMP PMID:10460886
- trpE (anthranilate synthase TRP2): acts upstream of or within, IMP PMID:10460886

GO term: cleistothecium development
The process whose specific outcome is the progression of the cleistothecium over time, from its formation to the mature structure. The cleistothecium is a closed sexual fruiting body that contains ascospores in linear asci, characteristic of some filamentous Ascomycete fungi such as members of the genera Aspergillus and Emericella.
Identifier: GO:0070791
Parent terms: is a sporocarp development involved in sexual reproduction
